Compound: PD129706
Species: Homo sapiens
Database: Probes & Drugs

Targets (5):
- RBBP7 (RB binding protein 7, chromatin remodeling factor): biochemical pActivity 6.83
- RBBP4 (RB binding protein 4, chromatin remodeling factor): biochemical pActivity 6.83
- SUZ12 (SUZ12 polycomb repressive complex 2 subunit): biochemical pActivity 6.83
- EED (embryonic ectoderm development): biochemical pActivity 6.83
- EZH2 (enhancer of zeste 2 polycomb repressive complex 2 subunit): biochemical pActivity 6.16; cellular pActivity 5.47
